Organism: Homo sapiens
Source: Harmonizome dataset DisGeNET Gene-Disease Associations
Set type: disease
Association: gene-disease associations curated from genetic association studies
Measurement: genetic association by data aggregation from genome-wide association and other genetic association studies

Genes (25):
AXIN2, BIRC3, CCN4, CD34, COL1A1, CTNNB1, EPHA4, EPHB3, EYA2, FGF7, FOLH1, GNAZ, LYN, MITF, MYH9, OAS1, PITX2, PPP6R3, PTPRF, SEC31A, SYK, TCF20, TP53, TWIST1, USP6

Set: Nodular Fasciitis
Link: https://www.disgenet.org/browser/0/1/0/C0410005
